Organism: Mus musculus
Source: Gene Ontology annotations
Aspect: biological process
Evidence codes: IBA biological aspect of ancestor; IEA electronic annotation; IMP mutant phenotype; ISO sequence orthology; ISS sequence or structural similarity

Genes annotated directly (3):
- Golph3 (golgi phosphoprotein 3): involved in, ISS; IEA; ISO
- Cog7 (component of oligomeric golgi complex 7): involved in, IBA
- Sorl1 (sortilin-related receptor, LDLR class A repeats-containing): involved in, IMP PMID:18362153; IBA; IEA; ISO

GO term: protein retention in Golgi apparatus
The retention of proteins within the Golgi apparatus. Golgi-localized carbohydrate-modifying enzymes have a short N-terminal domain that faces the cytosol, a single transmembrane alpha helix, and a large C-terminal domain that faces the Golgi lumen and that contains the catalytic site. How the membrane-spanning alpha helix in a Golgi enzyme causes its localization and prevents its movement to the plasma membrane is not known.
Identifier: GO:0045053
Synonyms: protein-Golgi retention; retention of protein in Golgi
Parent terms: is a maintenance of protein location in cell; part of protein localization to Golgi apparatus
